GO term: T cell activation via T cell receptor contact with antigen bound to MHC molecule on antigen presenting cell
Species: Danio rerio
Database: Gene Ontology annotations
Description: The change in morphology and behavior of a mature or immature T cell resulting from exposure to an antigen for which its T cell receptor is specific bound to an MHC molecule on an antigen presenting cell, leading to the initiation or perpetuation of an immune response.
Identifier: GO:0002291
Synonyms: T lymphocyte activation via T cell receptor contact with antigen bound to MHC molecule on antigen presenting cell; T-cell activation via T cell receptor contact with antigen bound to MHC molecule on antigen presenting cell; T-lymphocyte activation via T cell receptor contact with antigen bound to MHC molecule on antigen presenting cell
Parent terms: is a T cell activation involved in immune response
Aspect: biological process
Evidence codes: IEA electronic annotation

Genes annotated directly (1):
- plxna1a (plexin A1a): involved in, IEA
